Phosphatidylinositol signaling system
Homo sapiens, miEAA, miRPathDB KEGG mature

microRNAs (7):
- hsa-miR-126-3p
- hsa-miR-184
- hsa-miR-187-3p
- hsa-miR-3142
- hsa-miR-425-5p
- hsa-miR-490-5p
- hsa-miR-6821-5p
